microRNA set: circRNA-000425
Species: Homo sapiens
Database: miEAA, NPInter mature

microRNAs (1):
hsa-miR-106b-3p
